# congenital hydrocephalus

Organism: Homo sapiens
Source: GenCC gene-disease validity submissions

Genes (1):
- LDB1 (LIM domain binding 1): strong (autosomal dominant, PanelApp Australia) PMID:39680505

Identifier: MONDO:0016349
